# MAFF (MAF bZIP transcription factor F)

Organism: Homo sapiens
Source: ChEA3 tissue library, hematopoietic
Content: genes co-expressed with the factor in samples of this tissue

Co-expressed genes (300):
NEUROD1, ZNF302, RPS6KA6, HEPACAM, CNNM2, BTBD9, GMFB, LRRC69, FGF23, NEUROD2, CXCL14, GPM6A, RPSAP48, KCNJ2, MSX1, NEDD4L, SOX11, AC006509.7, NABP1, ATAD3C, PCDHGA10, RP11-38O23.4, SPATA4, FGF14, ZNF688,
RAB12, LPAR4, SLITRK4, RP4-569D19.5, RP11-113I24.1, FADS3, MYO10, CACNA1D, PCSK7, TREH, PDGFA, KLLN, NCALD, ATP5F1AP2, MSR1, HSPB2-C11orf52, KCNJ15, CADM1, IRF2BPL, MIXL1, GABBR2, IGFBP7, CACNA1A, SLITRK2, EMP2,
SNX22, ADIRF, BTBD7P1, CRYAB, GRIN3B, RP11-468E2.2, SDC3, TTC28, RP11-93O17.2, SHOX, CELF4, AC007064.22, EYA1, PPARA, CASKIN1, ANKRD1, CTD-2207O23.10, ZNF3, RNASEK-C17orf49, ZNF414, NUPR1, CTC-260F20.3, RP13-93L13.2, LCMT2, CD47,
PLCE1, BCDIN3D, MYL9, DDTL, SLC60A2P1, HNRNPA1P54, LRTM1, CAMK2B, TMEM106B, GDPGP1, RPL17-C18orf32, FAM107A, DCN, RP11-44M6.3, PRSS23, BICC1, LMO3, HPCA, GPR85, FGF7, KRTAP25-1, ARID3A, ATP6V1C2, LPIN3, PPM1N,
CLDN11, MMACHC, SLC13A5, CHST5, RPLP0P2, GBP1P1, RP11-380I20.2, HIF3A, RP4-655L22.5, RP11-37O16.8, CTD-2535P7.2, MRPS16P3, RP11-932O9.3, RP11-568A7.1, PARD6B, AL135842.1, AC009947.2, KRTAP5-14P, RP11-105L10.1, RPS27AP14, CTD-2579N5.4, RP11-42I10.3, RP11-373F14.2, RP11-1437A8.7, RP11-23E10.7,
CT47A6, RP11-485B17.12, KSR1P1, TSPY21P, AC087651.1, RP11-17E15.1, IGHVII-62-1, RP11-163O19.3, GS1-388B5.8, AC005042.1, AC006499.9, AC007322.5, AC008622.1, AC008641.1, AC011380.1, AC012363.1, AC016734.1, AC018902.1, AC022210.1, AC026449.1, AC055866.1, AC069499.1, AC073130.2, AC091304.1, AC098784.1,
AC104581.1, AC105009.1, AC126407.1, AL049872.1, AL138751.1, AL158839.1, AL356135.1, AP001888.1, CR759815.1, CR847794.1, CT476828.15, CT476828.7, CT476828.8, CTD-2031P19.4, GU182354.5, GU182358.3, HCG19P, IGHD1-1, IGHD1-14, IGHD1-20, IGHD1-26, IGHD1-7, IGHD1OR15-1A, IGHD1OR15-1B, IGHD2-21,
IGHD4-11, IGHD4-17, IGHD4-23, IGHD4-4, IGHD4OR15-4A, IGHD4OR15-4B, IGHD5-12, IGHD5-18, IGHD5-24, IGHD5-5, IGHD5OR15-5A, IGHD5OR15-5B, IGHD6-13, IGHD6-19, IGHD6-25, IGHD6-6, IGHD7-27, IGHV1OR16-2, IGHVIII-22-2, KRT18P53, NMTRS-TGA3-1, RP1-66C13.2, RP11-145M9.2, RP11-157B13.10, RP11-23E10.5,
RP11-324E6.8, RP11-395E19.5, RP11-432M8.4, RP11-435I10.6, RP11-467N20.8, RP11-552E4.4, RP6-166C19.17, RP6-166C19.18, RP6-166C19.20, RP6-166C19.23, RPL41P5, TRBD1, TRDD1, TRDD2, TRDD3, TSPY16P, USP9YP22, USP9YP24, WI2-1043J20.1, RP11-529J17.5, RP11-627K11.5, FXYD6P3, RP11-483E23.12, RP11-536P16.11, AC087499.8,
CH17-184J24.5, AC063956.1, AC063956.2, RP13-177J6.1, RP13-177J6.2, CYP3A137P, RP11-507A3.1, CTD-2057D4.2, TRAPPC2P9, ELOCP13, RP1-37N7.7, CH17-223I5.7, GU182353.5, TSPY18P, TSPY19P, REXO1L4P, RP11-492L8.1, KRTAP9-11P, RP5-1193P9.2, GU182355.5, DUX4L12, AC006335.10, AC010154.2, GU182354.3, RP11-14J16.1,
RP4-608O15.3, RP11-1236K1.11, RP11-790L1.3, AP000351.4, CTB-147N14.7, RP5-1014O16.9, RP1-232L24.5, PRAMEF28P, RP6-166C19.12, RP6-166C19.13, RP6-166C19.15, RP6-166C19.16, RP6-166C19.19, RP6-166C19.21, RP11-153F5.2, RP1-202I21.3, RP11-564H18.1, SLC25A1P2, RP1-138A5.2, RP11-160K17.1, PLA2G12AP2, RP11-657G5.2, ELOCP5, OR9G2P, RP11-167H9.1,
TRIM60P10Y, RP11-726G23.8, RP11-521D12.4, AC137527.2, ELOCP4, RP5-901A4.5, RP4-562D20.2, RP11-450H5.4, RP1-107N3.2, GU182352.6, CTD-2194M22.1, AMFR, RBM22P7, RP11-144A16.4, USP9YP8, RP1-209B9.2, AC004386.3, RP11-700E23.3, CIMIP2A, RP11-75A5.1, IGHD2OR15-2A, IGHD2OR15-2B, AC007274.5, CTC-457E21.7, AGPAT5P1
